GO term: hydrolase activity, acting on carbon-nitrogen (but not peptide) bonds, in cyclic amidines
Species: Aspergillus nidulans FGSC A4
Database: Gene Ontology annotations
Description: Catalysis of the hydrolysis of any non-peptide carbon-nitrogen bond in a cyclic amidine, a compound of the form R-C(=NH)-NH2.
Identifier: GO:0016814
Parent terms: is a hydrolase activity, acting on carbon-nitrogen (but not peptide) bonds
Child terms with annotated genes: adenine deaminase activity (1); adenosine deaminase activity (4); cytidine deaminase activity (1); dCMP deaminase activity (1); dCTP deaminase activity (1); diaminohydroxyphosphoribosylaminopyrimidine deaminase activity (1); guanine deaminase activity (2); cyclohydrolase activity (6); adenosine-phosphate deaminase activity (1)
Aspect: molecular function
Evidence codes: IBA biological aspect of ancestor; IEA electronic annotation

Genes annotated directly (2):
- ANIA_03194 (amidohydrolase): enables, IEA
- ANIA_04228 (putative zinc metallopeptidase): enables, IBA

Further genes annotated to more specific terms (18):
- ANIA_10903 (chlorohydrolase family protein)
- aah1 (adenine deaminase nadA)
- ANIA_08872 (uncharacterized protein)
- ANIA_04093 (tRNA-specific adenosine deaminase)
- ANIA_02998 (C-1-tetrahydrofolate synthase)
- ANIA_09471 (putative DRAP deaminase)
- ANIA_02494 (uncharacterized protein)
- ANIA_11124 (putative dUTPase)
- ANIA_10981 (putative GTP cyclohydrolase II)
- ANIA_07429 (deoxycytidine monophosphate deaminase)
- ANIA_05492 (putative CECR1 family adenosine deaminase)
- ANIA_08188 (GTP cyclohydrolase I)
- ANIA_06815 (putative guanine deaminase)
- ANIA_00662 (putative adenosine deaminase)
- ANIA_04464 (purine biosynthesis protein purH)
- ANIA_00797 (trifunctional histidinol dehydrogenase/phosphoribosyl-AMP cyclohydrolase/phosphoribosyl-ATP diphosphatase)
- riboB (GTP cyclohydrolase II)
- ANIA_11146 (cytidine deaminase)
